Organism: Sus scrofa
Source: Gene Ontology annotations
Aspect: biological process
Evidence codes: IEA electronic annotation

Genes annotated directly (1):
- PARP1 (poly(ADP-ribose) polymerase 1): involved in, IEA

Further genes annotated to more specific terms (1):
ATP5IF1

GO term: negative regulation of ATP biosynthetic process
Any process that stops, prevents or reduces the frequency, rate or extent of ATP biosynthetic process.
Identifier: GO:2001170
Synonyms: negative regulation of ATP anabolism; negative regulation of ATP biosynthesis; negative regulation of ATP formation; negative regulation of ATP synthesis
Parent terms: is a negative regulation of purine nucleotide biosynthetic process; is a negative regulation of ATP metabolic process; is a regulation of ATP biosynthetic process
Regulates: negatively regulates ATP biosynthetic process
Child terms with annotated genes: negative regulation of mitochondrial ATP synthesis coupled proton transport (1)
